Organism: Homo sapiens
Source: Rat Genome Database disease ontology annotations
Evidence codes: IAGP association of genotype and phenotype

Genes annotated directly (1):
- EMC10 (ER membrane protein complex subunit 10): IAGP from ClinVar; IAGP from OMIM; IAGP from ClinVar PMID:25741868; 1 more

Disease: Neurodevelopmental Disorder with Dysmorphic Facies and Variable Seizures
An autosomal recessive disorder characterized by global developmental delay apparent in early childhood. Caused by homozygous mutation in the EMC10 gene on chromosome 19q13. (OMIM)
Identifier: DOID:9007229
Synonyms: EMC10-RELATED CONDITION; NEDDFAS
Parent terms: is a epilepsy; is a Facies; is a Neurodevelopmental Disorders
